Organism: Homo sapiens
Source: Enrichr library Rummagene signatures
Set type: gene sets mined from supplementary tables of open-access papers
Resource: https://rummagene.com/

Labelled up (73):
- SPRR1B (small proline rich protein 1B)
- MYO1E (myosin IE)
- HRH1 (histamine receptor H1)
- SFRP4 (secreted frizzled related protein 4)
- RCAN2 (regulator of calcineurin 2)
- ATF3 (activating transcription factor 3)
- ZC3H12A (zinc finger CCCH-type containing 12A)
- SV2B (synaptic vesicle glycoprotein 2B)
- BCL11A (BCL11 transcription factor A)
- CRYM (crystallin mu)
- DSP (desmoplakin)
- SPRY1 (sprouty RTK signaling antagonist 1)
- NMNAT2 (nicotinamide nucleotide adenylyltransferase 2)
- ITPKA (inositol-trisphosphate 3-kinase A)
- PRUNE2 (prune homolog 2 with BCH domain)
- PMEPA1 (prostate transmembrane protein, androgen induced 1)
- GABRA2 (gamma-aminobutyric acid type A receptor subunit alpha2)
- PLEK (pleckstrin)
- TPM4 (tropomyosin 4)
- IGFBP2 (insulin like growth factor binding protein 2)
- TRIB1 (tribbles pseudokinase 1)
- BID (BH3 interacting domain death agonist)
- OSR2 (odd-skipped related transciption factor 2)
- STX1A (syntaxin 1A)
- XCL1 (X-C motif chemokine ligand 1)
- STARD5 (StAR related lipid transfer domain containing 5)
- IL1RAPL1 (interleukin 1 receptor accessory protein like 1)
- KCNN3 (potassium calcium-activated channel subfamily N member 3)
- TMEM70 (transmembrane protein 70)
- CLSTN3 (calsyntenin 3)
- DOCK3 (dedicator of cytokinesis 3)
- ESR2 (estrogen receptor 2)
- AMPD3 (adenosine monophosphate deaminase 3)
- SERPINI1 (serpin family I member 1)
- PTPN7 (protein tyrosine phosphatase non-receptor type 7)
- PTPN22 (protein tyrosine phosphatase non-receptor type 22)
- PGBD5 (piggyBac transposable element derived 5)
- SLC7A5 (solute carrier family 7 member 5)
- FUT8 (fucosyltransferase 8)
- PAMR1 (peptidase domain containing associated with muscle regeneration 1)
- KIAA0930 (KIAA0930)
- B3GNT3 (UDP-GlcNAc:betaGal beta-1,3-N-acetylglucosaminyltransferase 3)
- XCL2 (X-C motif chemokine ligand 2)
- ACTN1 (actinin alpha 1)
- KRT5 (keratin 5)
- COL15A1 (collagen type XV alpha 1 chain)
- KRT6B (keratin 6B)
- THY1 (Thy-1 cell surface antigen)
- FHOD3 (formin homology 2 domain containing 3)
- OSBPL10 (oxysterol binding protein like 10)
- CHI3L1 (chitinase 3 like 1)
- KRT6C (keratin 6C)
- CCL2 (C-C motif chemokine ligand 2)
- SLC2A1 (solute carrier family 2 member 1)
- TRAF5 (TNF receptor associated factor 5)
- CNTNAP2 (contactin associated protein 2)
- STAP1 (signal transducing adaptor family member 1)
- LYPD3 (LY6/PLAUR domain containing 3)
- CD83 (CD83 molecule)
- CFB (complement factor B)
- SIT1 (signaling threshold regulating transmembrane adaptor 1)
- LITAF (lipopolysaccharide induced TNF factor)
- TRIM29 (tripartite motif containing 29)
- BIK (BCL2 interacting killer)
- KRT17 (keratin 17)
- MMP12 (matrix metallopeptidase 12)
- SH2D2A (SH2 domain containing 2A)
- SPSB1 (splA/ryanodine receptor domain and SOCS box containing 1)
- PAM (peptidylglycine alpha-amidating monooxygenase)
- TMEM45A (transmembrane protein 45A)
- TMPRSS4 (transmembrane serine protease 4)
- KRT6A (keratin 6A)
- KRT14 (keratin 14)

Gene list: PMC9712660-41598 2022 24985 MOESM1 ESM.xlsx-vs IPF-72 Common Elements In IPF UP And Pirfenidone DN
Study: PMC9712660
